# RAB GEFs exchange GTP for GDP on RABs

Organism: Homo sapiens
Source: miEAA, miRPathDB Reactome mature

microRNAs (16):
hsa-miR-92b-5p, hsa-miR-1263, hsa-miR-3977, hsa-miR-200b-3p, hsa-miR-6515-5p, hsa-miR-569, hsa-miR-181c-3p, hsa-miR-6759-5p, hsa-miR-451a, hsa-miR-550a-3p, hsa-miR-19a-3p, hsa-miR-4687-5p, hsa-miR-1233-5p, hsa-miR-4276, hsa-miR-126-3p, hsa-miR-206
